# PD188239

Organism: Homo sapiens
Source: Probes & Drugs

Targets (5):
- HTT (huntingtin): biochemical pActivity 5.4
- IDO1 (indoleamine 2,3-dioxygenase 1): biochemical pActivity 5.0; cellular pActivity 5.32
- LMNA (lamin A/C): biochemical pActivity 4.45
- SMN1 (survival of motor neuron 1, telomeric): biochemical pActivity 4.5
- TAAR1 (trace amine associated receptor 1): cellular pActivity 5.56
